# calcium ion transmembrane transport

Organism: Mus musculus
Source: miEAA, miRPathDB GO Biological process mature

microRNAs (2):
mmu-miR-151-5p, mmu-miR-1912-3p
